# Tachypnea

Organism: Homo sapiens
Source: DisGeNET, all sources
Class: Finding

Score 0.1 to 0.3 (82):
- ABCA3 (ATP binding cassette subfamily A member 3)
- ACADL (acyl-CoA dehydrogenase long chain)
- ACADVL (acyl-CoA dehydrogenase very long chain)
- ACAT1 (acetyl-CoA acetyltransferase 1)
- ACTA2 (actin alpha 2, smooth muscle)
- BTD (biotinidase)
- CA5A (carbonic anhydrase 5A)
- CACNA1S (calcium voltage-gated channel subunit alpha1 S)
- CASR (calcium sensing receptor)
- COPA (coat protein complex I subunit alpha)
- CSF2RA (colony stimulating factor 2 receptor subunit alpha)
- CSF2RB (colony stimulating factor 2 receptor subunit beta)
- DNAH5 (dynein axonemal heavy chain 5)
- DRC4 (dynein regulatory complex subunit 4)
- HLCS (holocarboxylase synthetase)
- HMGCL (3-hydroxy-3-methylglutaryl-CoA lyase)
- IGHMBP2 (immunoglobulin mu DNA binding protein 2)
- MIPEP (mitochondrial intermediate peptidase)
- NEK1 (NIMA related kinase 1)
- OAS1 (2'-5'-oligoadenylate synthetase 1)
- OXCT1 (3-oxoacid CoA-transferase 1)
- PCCA (propionyl-CoA carboxylase subunit alpha)
- PCCB (propionyl-CoA carboxylase subunit beta)
- ABCD4 (ATP binding cassette subfamily D member 4)
- RPGR (retinitis pigmentosa GTPase regulator)
- RYR1 (ryanodine receptor 1)
- SFTPB (surfactant protein B)
- SFTPC (surfactant protein C)
- SPAG1 (sperm associated antigen 1)
- OFD1 (OFD1 centriole and centriolar satellite protein)
- DNAH11 (dynein axonemal heavy chain 11)
- TRIP12 (thyroid hormone receptor interactor 12)
- TMEM94 (transmembrane protein 94)
- KIAA0586 (KIAA0586)
- FARSB (phenylalanyl-tRNA synthetase subunit beta)
- LRPPRC (leucine rich pentatricopeptide repeat containing)
- SLC25A15 (solute carrier family 25 member 15)
- CCNO (cyclin O)
- ZNF423 (zinc finger protein 423)
- DNAAF11 (dynein axonemal assembly factor 11)
- DNAH1 (dynein axonemal heavy chain 1)
- DNAI1 (dynein axonemal intermediate chain 1)
- STK36 (serine/threonine kinase 36)
- PAM16 (presequence translocase associated motor 16)
- TMEM216 (transmembrane protein 216)
- NME8 (NME/NM23 family member 8)
- ZMYND10 (zinc finger MYND-type containing 10)
- TMEM138 (transmembrane protein 138)
- HYDIN (HYDIN axonemal central pair apparatus protein)
- DNAAF5 (dynein axonemal assembly factor 5)
- CCDC40 (coiled-coil domain 40 molecular ruler complex subunit)
- ODAD2 (outer dynein arm docking complex subunit 2)
- DNAAF2 (dynein axonemal assembly factor 2)
- CFAP298 (cilia and flagella associated protein 298)
- CC2D2A (coiled-coil and C2 domain containing 2A)
- DNAI2 (dynein axonemal intermediate chain 2)
- TMEM237 (transmembrane protein 237)
- TMEM231 (transmembrane protein 231)
- CSPP1 (centrosome and spindle pole associated protein 1)
- CEP290 (centrosomal protein 290)
- ODAD4 (outer dynein arm docking complex subunit 4)
- DNAL1 (dynein axonemal light chain 1)
- RSPH3 (radial spoke head 3)
- CFAP300 (cilia and flagella associated protein 300)
- DRC2 (dynein regulatory complex subunit 2)
- RSPH1 (radial spoke head component 1)
- DRC1 (dynein regulatory complex subunit 1)
- ODAD1 (outer dynein arm docking complex subunit 1)
- LRRC56 (leucine rich repeat containing 56)
- ODAD3 (outer dynein arm docking complex subunit 3)
- DNAAF1 (dynein axonemal assembly factor 1)
- DNAAF6 (dynein axonemal assembly factor 6)
- DNAAF4 (dynein axonemal assembly factor 4)
- RSPH9 (radial spoke head component 9)
- GAS2L2 (growth arrest specific 2 like 2)
- CCDC39 (coiled-coil domain 39 molecular ruler complex subunit)
- MCIDAS (multiciliate differentiation and DNA synthesis associated cell cycle protein)
- RSPH4A (radial spoke head component 4A)
- DNAAF3 (dynein axonemal assembly factor 3)
- NHLRC2 (NHL repeat containing 2)
- DNAJB13 (DnaJ heat shock protein family (Hsp40) member B13)
- DNAAF19 (dynein axonemal assembly factor 19)

UMLS: C0231835
